# developmental and epileptic encephalopathy 50

Organism: Homo sapiens
Source: Rat Genome Database disease ontology annotations
Evidence codes: IAGP association of genotype and phenotype

A developmental and epileptic encephalopathy characterized by delayed psychomotor development, early-onset seizures, severe developmental regression, and normocytic anemia that has material basis in homozygous or compound heterozygous mutation in the CAD gene on chromosome 2p23.

Genes annotated directly (1):
- CAD (carbamoyl-phosphate synthetase 2, aspartate transcarbamylase, and dihydroorotase): IAGP from ClinVar; IAGP from OMIM; IAGP from ClinVar PMID:16199547; 5 more

Identifier: DOID:0080419
Synonyms: carbohydrate deficient glycoprotein syndrome type Iz; CDG1Z; CDG-Iz; CDG syndrome type Iz; congenital disorder of glycosylation type 1Z; congenital disorder of glycosylation type Iz
Parent terms: is a early infantile epileptic encephalopathy; is a autosomal recessive disease; is a developmental and epileptic encephalopathy; is a congenital disorder of glycosylation
